heart valve formation
Danio rerio, ZFIN single-gene phenotypes, by affected structure or process

The developmental process pertaining to the initial formation of a heart valve from unspecified parts. This process begins with the specific processes that contribute to the appearance of the discrete structure and ends when the structural rudiment is recognizable.

Identifier: GO:0003188
Parent terms: is a anatomical structure formation involved in morphogenesis; part of heart valve morphogenesis
Child terms with annotated genes: atrioventricular valve formation (13); ventriculo bulbo valve formation (1)
Aspect: biological process

Genes whose perturbation gives this phenotype (3):
- ugdh (UDP-glucose 6-dehydrogenase): (disrupted) s849Tg + MO1-ugdh + MO2-ugdh ZDB-PUB-120724-12
- prkd2 (protein kinase D2): (disrupted) prkd2<zf454/zf454> ZDB-PUB-110713-29; (disrupted) WT + MO1-prkd2 ZDB-PUB-110713-29
- fer1l6 (fer-1 like family member 6): (delayed) WT + MO1-fer1l6 ZDB-PUB-181206-11

Further genes annotated to more specific terms (12):
- has2 (hyaluronan synthase 2)
- sox9b (SRY-box transcription factor 9b)
- egr3 (early growth response 3)
- wnt9a (wingless-type MMTV integration site family, member 9A)
- gata2a (GATA binding protein 2a)
- fzd9b (frizzled class receptor 9b)
- tbx5a (T-box transcription factor 5a)
- pdlim7 (PDZ and LIM domain 7)
- tmsb4x (thymosin beta 4 X-linked)
- tnnt2a (troponin T type 2a (cardiac))
- cemip2 (cell migration inducing hyaluronidase 2)
- klf2a (KLF transcription factor 2a)
